GO term: mRNA splice site recognition
Species: Arabidopsis thaliana
Database: Gene Ontology annotations
Description: Selection of a splice site by components of the assembling spliceosome.
Identifier: GO:0006376
Parent terms: is a protein-RNA complex assembly; part of spliceosomal complex assembly
Child terms with annotated genes: mRNA 3'-splice site recognition (1); mRNA 5'-splice site recognition (5)
Aspect: biological process
Evidence codes: IBA biological aspect of ancestor; IEA electronic annotation; IMP mutant phenotype

Genes annotated directly (5):
- AT3G24730 (mRNA splicing factor, thioredoxin-like U5 snRNP): acts upstream of or within, IMP PMID:34780096
- AT5G17440 (LUC7 related protein): involved in, IEA
- AT5G51410 (LUC7 N terminus domain-containing protein): involved in, IEA; IBA
- RIK (RS2-interacting KH protein): involved in, IBA
- UNE6 (LUC7 related protein): involved in, IEA

Further genes annotated to more specific terms (6):
AT3G18790 AT4G03120 AT4G07135 PRP39 PRP39-2 U6acat
